regulation of glial cell proliferation (GO:0060251)
Rattus norvegicus, miEAA, GO Annotations indirect mature

microRNAs (1):
- rno-miR-181a-5p
